Transcription factor: TIGD1 (tigger transposable element derived 1)
Species: Homo sapiens
Database: ChEA3, ARCHS4 co-expression library
Content: the 300 genes whose expression follows the factor's most closely across public RNA-seq samples

Co-expressed genes (300):
ADAM32, INTU, FBXO15, CFAP69, FRK, B4GALNT2, CCDC125, RPAP2, FAM228B, CCDC122, CLN5, GADL1, CCDC169, AKR1B15, HTN1, NXNL2, WTIP, KIAA1328, SHISA9, ZNF471, WDPCP, MIPOL1, SZT2, TMEM212, FSIP2,
KCNV1, ACOT11, SPTLC3, ATP9B, ASB3, TPH2, SRD5A1, TEX9, ZNF670-ZNF695, TRAPPC3L, MYORG, IGFL4, APOL4, SPATA6L, FCRL5, FGF13, ZSCAN30, CCDC144A, ZNF37A, CYP46A1, ERVW-1, ASTN2, ODF2L, SULT1B1, TMEM182,
DDHD1, MYLK3, ADAMTSL3, INO80C, ZNF37BP, CAPS2, KCNB1, POTEC, STK33, PCDHA4, ABCA9, TTC7B, CYB5R4, EPPIN, HELB, ASPA, DELEC1, ZNF562, TCAF2, ATXN3, SFT2D2, ZNF519, DYNAP, HTRA4, EFCAB6,
PUS7L, CYSLTR1, OLA1P3, NEDD4, RASEF, GALR1, CYB5R5, KYNU, POU5F2, BLOC1S6, UNC80, ALPK1, PARP15, MCF2L2, XRCC2, EFHC1, ANKRD20A3P, CCDC144BP, HLA-DQA1, LDHAL6CP, SHC4, SLC22A25, ATP10B, XAF1, TTC34,
GSTO2, HNRNPA1P54, ANKRD20A19P, ZNF780A, REXO1L1P, CCDC30, MORC4, WHAMMP3, EFCAB3, ZNF480, PEAK1, TMC2, ANKRD20A8P, DNAJC10, CFLAR, CFAP54, RDH16, ZDHHC15, ANKRD36BP2, SCART1, MPV17L, ZNF280D, TOGARAM2, KCNE4, EYS,
SLFN12L, ANKLE1, GPR137C, GLIPR1L2, LHFPL5, DPY19L2P2, EFCAB12, REV3L, LCLAT1, PGBD2, PATE4, GOLGA2P5, TCTN1, CECR7, KIR3DX1, ABCC9, CMSS1, ORC4, ZNF621, ZNF445, ALG11, HLA-L, FAM47E, TMEM45A, CYP3A5,
TEX35, ASB4, KIAA2012, CCDC90B, PRDM5, SLC14A2, VPS13B, SHPRH, KLRD1, MBD5, PKD1L2, SMG1P1, FAM111B, NPAP1, HTN3, ZBTB37, UGGT2, IQCF3, SMG1, FAM221A, DMAC2L, SULT1C5P, AP4S1, NFX1, OR11A1,
TBC1D32, FER, PRDM7, PPP5D1P, REL, CA5B, HSD17B2, ARL17A, MTO1, SUCLG2P4, ARHGAP28, WHAMMP2, PPIAL4G, EPB41L4A, NEGR1, KMT2C, SMG1P3, KLF8, MMS22L, N4BP2L2, C2CD3, UTS2B, ZNF891, DNM1P51, GK5,
RGPD5, AGO3, OPRM1, FOXL2NB, USP33, WFDC1, CSPG4P12, GSTM2, ADAMTS16, ATP5F1AP10, CDC27P1, SFXN2, CCDC148, GRAMD4P3, INSL6, PLEKHA5, HYKK, ARID1B, POLR2J3, ABCA6, MAGI2, TPTEP1, RBM28, CEP43, CA5A,
ZNF774, MDM4, LINC00680, GSG1, GTF2IP7, KCNC4, RILPL2, CFAP92, FGGY, ZNF793, ZBTB8B, KANSL1L, NOS1, KPNA5, MGAT4C, ZNF26, RGSL1, PCSK5, CNKSR3, ANKEF1, ROCK1P1, CDKL5, U2AF2, PPIP5K2, MED9,
DRC8, ZNF431, PFN1P2, RPS6KA5, OPHN1, BMS1P1, KIF6, CRYBB2P1, METTL21A, SMAD2, RILPL1, ZNF124, SBSPON, ACBD7, SETMAR, SLC35E3, GLB1L3, CCDC171, ZNF736, ZNF667, FBXO24, APOL6, SLC27A5, MACF1, SZRD1,
F2RL3, SYNE1, LRRC57, MAB21L3, ZNF382, APH1A, OR7D2, RAB1B, ZNF814, RAB35, KATNAL2, STARD8, STARD9, STK3, FAM227A, CFAP221, ZNF429, TRMT9B, RAD51D, SNX18P3, TRAF7, GYG2P1, NELFB, ANKRD36, BEST3
